# pyrroline-5-carboxylate reductase activity

Organism: Escherichia coli K-12
Source: Gene Ontology annotations
Aspect: molecular function
Evidence codes: IBA biological aspect of ancestor; IDA direct assay; IEA electronic annotation

Catalysis of the reaction: L-proline + NADP+ = 1-pyrroline-5-carboxylate + NADPH + H+.

Genes annotated directly (1):
- proC (pyrroline-5-carboxylate reductase): enables, IDA PMID:12133; IDA PMID:6296787; IEA; IBA

Identifier: GO:0004735
Parent terms: is a oxidoreductase activity, acting on the CH-NH group of donors, NAD or NADP as acceptor
